Organism: Homo sapiens
Source: MSigDB 2026.2.Hs, GO biological process

Members (5):
HES5, IRX1, IRX2, IRX3, OSR1

Set: GOBP_SPECIFICATION_OF_NEPHRON_TUBULE_IDENTITY
specification of nephron tubule identity
Exact source: GO:0072081
